Organism: Gallus gallus
Source: Gene Ontology annotations
Aspect: biological process
Evidence codes: IEA electronic annotation

Genes annotated directly (2):
- STAT6 (signal transducer and activator of transcription 6): involved in, IEA
- JAK1 (Janus kinase 1): involved in, IEA

GO term: interleukin-13-mediated signaling pathway
The series of molecular signals initiated by interleukin-13 binding to its receptor on the surface of a target cell, and ending with the regulation of a downstream cellular process, e.g. transcription.
Identifier: GO:0035772
Synonyms: IL-13-mediated signaling pathway; interleukin-13-mediated signalling pathway
Parent terms: is a cytokine-mediated signaling pathway; part of cellular response to interleukin-13
